Transcription factor: GMEB1 (glucocorticoid modulatory element binding protein 1)
Species: Homo sapiens
Database: ChEA3 tissue library, adipose
Content: genes co-expressed with the factor in samples of this tissue

Co-expressed genes (300):
EYA3 ZNF713 C2CD3 BCAS4 ZNF665 LRRC57 FAM227A RASEF SLC60A2 ZKSCAN3 ACBD7 DENND2C ALG11 ABI2 SFT2D2 BLOC1S6 PTGES3L ZNF660 WFDC1 TMEM45A ERC1 CFAP251 MCF2L2 MIPOL1 KIAA1328
RPAP2 TBC1D8B PEX26 HELB ZNF490 ADAMTSL3 PGM5P2 PKNOX1 PACRGL CA6 KPNA5 ATP9B SLC35E3 NOS1 NEDD4 PCDHA9 GPR82 OR7D2 PDE4C ZNF556 ASTN2 ZNF774 SULT1B1 ATXN3 CLNK
FBXL18 TNFRSF9 ADGRD2 CLASP1 NIBAN3 CNKSR3 FIRRM AC016712.1 FRK TCF23 ZNF347 ZNF554 SLC27A5 NR1I3 ZC3H14 AL023806.1 OLA1P3 CCDC150 RNFT2 C2orf81 GOSR1 RP11-231P20.2 FAM228B VPS13B ZNF365
MORC4 RP5-1000K24.2 P2RX5-TAX1BP3 C4orf36 FSIP2 AP1S3 QTRT2 GSG1 HAMP CFAP54 LIN28A NCMAP KCNA7 PABIR3 TBC1D32 MOBP HYKK ANKRD36BP2 ZNF714 CA5A SULT2A1 ZC3H12D CRX BCL2L15 CNOT4
LRTOMT CYSLTR1 ARHGEF9 ADGRF1 LYPD5 SPIRE2 IDO2 PDE6A RP11-58E21.1 HYPK SNIP1 GNG4 AC110926.4 PRR19 LRRK1 ZNF585B RP11-624J6.2 FTO MBD5 MYT1L ORC4 ZNF620 ZNF674 DCDC1 RNF115
DAND5 RILPL1 DPY19L2P2 ZNF716 CYP4F8 TMEM52B GJC1 CYB5R5 ZFP42 POLR1G ARL10 TYW5 SLC6A20 OPHN1 GFOD2 HMGB1P39 ZNF587 CFAP74 PCDH11Y MTPAP FUT2 PCDH11X PLEKHD1 IRGQ NBPF9
MAST1 IYD ZNF283 SLC13A5 SLC26A8 SPINK9 UNC80 ORAI2 RP11-153M7.3 VSIG1 UTS2B CHAF1B SLC28A2 KIF6 AC111200.2 MDS2 RHBG MTCO1P1 LINC02898 ZNF134 DNAJC10 SLC19A4P MTCO1P25 ELMOD1 CYP3A5
TDRD12 CFAP92 FBXL20 DDX10 RNF222 CEP76 ALOX12P2 CFAP97D1 PATE4 KCNJ6 SPC25 POU2AF1 ZNF793 XPNPEP3 CEACAM22P PPP5D1P TLCD3B MAS1 SEC14L6 CTB-134H23.3 CDH8 CCDC125 GABPB2 RP11-455G16.1 HRG
FUT9 ZNF225 MTRFR SH2D3A FAM241A CDK12 C17orf75 ZNF519 CASP14 TERB1 MTND2P12 TMEM182 C4BPB CYP3A43 ZNF470 CACNG8 STRC SLC4A5 MTND5P19 TMEM116 ZPR1 PTCHD1 ATP10B HAP1 RP11-153I24.5
GIGYF2 SEH1L BCL2L14 SPIN2A C9orf85 ZNF440 RSPH10B2 BTBD7 NOPCHAP1 SCLT1 RDH13 PAK1 SPIB HTN3 PCSK5 TEX9 ZNF583 RPL39L ANKRD17 ECD CHST9 SEC24B RP11-286N22.8 ISG20L2 IZUMO2
TSPAN10 AC008072.1 RP11-169L17.3 TCEANC2 STK33 PARP15 MAB21L3 RPH3A MROH7 RIMS2 CBX5 ELOCP33 PSG2 AF111168.1 CATSPERG GABRB2 EIF4G3 ZNF670-ZNF695 CTC-539A10.7 ANKRD62 TSEN2 C12orf76 AC010287.1 HHLA1 RP11-526A4.1
TEX10 CDH17 RP11-390M11.1 AP005901.1 CCDC122 RP11-325O24.5 MAP3K15 KMT2A OR7E94P CCDC27 SMARCC1 KIAA0586 SFTPB IARS2P1 RPLP0P2 MAP3K13 ZC3H11D OPRD1 SGSM1 RP11-820K3.3 AC141586.5 ABHD12B AGBL1 STMND1 ZNF724
